Organism: Homo sapiens
Source: Orphanet rare diseases and associated genes

Associated genes (1):
- GPAA1 (glycosylphosphatidylinositol anchor attachment 1): disease-causing germline mutation(s), PMID:29100095

Disease: Neurodevelopmental delay-seizures-ophthalmic anomalies-osteopenia-cerebellar atrophy syndrome
A rare, genetic, syndromic intellectual disability characterized by global developmental delay, early-onset seizures, cerebellar atrophy, osteopenia, nystagmus and dysmorphic facial features, including bitemporal narrowing, prominent forehead, anteverted nares. Dysarthria, dysmetria, ataxic gait, spasticity and dysmorphic features have also been associated.
Identifier: ORPHA:529665
Parent terms: is a Multiple congenital anomalies/dysmorphic syndrome-intellectual disability; is a Genetic multiple congenital anomalies/dysmorphic syndrome-intellectual disability; is a Syndrome with a cerebellar malformation as a major feature
